# 18535662-TableS2d

Organism: Homo sapiens
Source: Harmonizome dataset GeneSigDB Published Gene Signatures
Set type: PubMedID
Association: gene-PubMedID associations by PubMedID of publication reporting gene signature
Measurement: association by data aggregation

Genes (664):
AASDHPPT, AATF, ABCE1, ABCF2, ABHD17C, ABHD18, ABRAXAS1, ACADL, ACTN4, ADH5, ADK, ADSS2, AK2, AK4, AKR1B1, AMD1P2, ANKH, ANKRD54, ANLN, ANP32E, AP4M1, APOA2, APOB, ARHGAP11A, ARID2,
ARRB2, ASF1A, ASF1B, ASPM, ATIC, ATP1B3, ATP5F1A, ATP5F1B, AURKB, AXL, B3GNT5, BAP1, BAZ1A, BCL2L10, BCLAF1, BIRC5, BLMH, BLOC1S5, BLTP2, BOK, BRCA1, BRCA2, BRD3, BUB1, BUB1B,
BUB3, BYSL, BZW2, C1GALT1, CACUL1, CARM1, CARTPT, CBX5, CCDC172, CCDC43, CCNA2, CCNB1, CCNB2, CCNE1, CCNF, CCNI, CCT2, CCT3, CCT4, CCT5, CCT6A, CCT7, CCT8, CDC20, CDC45,
CDCA2, CDCA3, CDCA5, CDCA7, CDCA8, CDK1, CDT1, CEL, CENPA, CENPE, CENPF, CENPH, CENPM, CEP55, CEP57L1, CFB, CHAF1A, CHCHD3, CIAO3, CINP, CIP2A, CIRBP, CKS1B, CLUH, CNBP,
CNOT7, COQ5, CRBN, CSK, CSNK2A1, CSNK2A2, CSPP1, CTC1, CTCF, CUL4B, CYB5B, CYP4F8, DBF4, DBR1, DCAF15, DCLK2, DCN, DCP1A, DCPS, DCTPP1, DDX18, DDX21, DDX27, DDX39A, DDX3X,
DGKG, DHFR, DHX15, DHX29, DHX30, DHX9, DIMT1, DIPK2A, DKC1, DLEU2, DMBT1, DNAJC8, DNAJC9, DNLZ, DNMT1, DPP4, DRG1, DTYMK, DUS1L, DVL2, DYNLL1, DYNLRB2, EBNA1BP2, EBPL, ECSIT,
ECT2, EDN1, EEF1D, EEF1G, EFTUD2, EIF1AX, EIF2A, EIF2B1, EIF2S1, EIF3D, EIF4B, EIF4E, EIF4EBP2, EIF4G2, EIF5A, ELAC2, ELOB, ELOVL6, EMB, EMD, EMG1, EML4, ENKD1, ENOPH1, EPB42,
EPOR, ERP27, ESCO2, ETNK1, EWSR1, EXO1, EXOSC1, EXOSC5, EXOSC7, EXOSC9, EZH2, FAM13B, FASN, FASTKD2, FASTKD3, FASTKD4, FBXO5, FEN1, FGF17, FIGNL1, FIP1L1, FKBP4, FKBP5, FLNB, FLT1,
FOXC2, FSAF1, FTSJ3, FUBP1, FZR1, GALK1, GART, GAS2L3, GET1, GFM1, GJB3, GLCE, GLG1, GMPS, GNG13, GNL2, GOT1, GPHN, GPN1, GPX4, GRPEL2, GSPT1, GSTCD, GTF2H1, GUK1,
H2AC4, H2AZ1, HADH, HADHB, HARS2, HAT1, HAUS4, HAUS5, HCCS, HCFC1, HINT1, HIRIP3, HJURP, HMGB3, HMMR, HNRNPA1, HNRNPA3, HNRNPC, HNRNPD, HNRNPDL, HNRNPLL, HNRNPU, HORMAD2, HS6ST3, HSPA14,
HSPD1, HSPH1, IDH3A, IDH3B, IFRD2, IL10RA, IL4I1, ILF2, ILF3, IMPDH2, INCENP, ING5, INTS3, INTS5, INTS6, INTS8, IPO11, IPO5, IRX3, ISYNA1, JADE1, JMJD6, KAT2A, KCNC4, KIF11,
KIF18A, KIF20A, KIF22, KIF23, KIF3C, KIF4A, KLHDC2, KNL1, KNOP1, KPNA1, KRT36, KTI12, LBR, LIG1, LMNB1, LRPPRC, LYAR, LYRM4, LYRM9, MAD2L1, MAK16, MAP6, MASTL, MAT2A, MATR3,
MBD4, MCM2, MCM3, MCM4, MCM5, MCM6, MCM7, MCMBP, ME1, MEAF6, MED12, MED22, MEX3A, MIIP, MKI67, MND1, MPHOSPH10, MPLKIP, MRE11, MRPL1, MRPL12, MRPL13, MRPL15, MRPL16, MRPL2,
MRPL37, MRPL47, MRPL50, MRPS16, MRPS22, MRPS35, MRPS9, MRTO4, MTAP, MTBP, MTHFD1, MTHFD2, MTIF3, MTX1, MYC, MYEF2, MYO19, MYO1B, MYO5A, NAA10, NAA16, NAP1L1, NAPRT, NASP, NCAPD2,
NCAPG, NCAPH, NCBP1, NCBP2, NDC80, NDE1, NDUFAB1, NDUFAF3, NEK2, NELFA, NHP2, NIFK, NIP7, NIPSNAP1, NMT2, NOL8, NOLC1, NOP14, NOP16, NOP2, NOP58, NOP9, NOPCHAP1, NOX4, NPM1,
NPM3, NSUN5, NT5DC2, NT5DC3, NUB1, NUCKS1, NUCLEOLIN, NUDCD2, NUDT21, NUDT5, NUF2, NUP155, NUP160, NUP188, NUP205, NUP54, NUP85, NUSAP1, NVL, OLA1, OLFML3, ORC2, PA2G4, PABPC4, PAFAH1B1,
PAICS, PAPOLA, PARK7, PARP1, PBK, PBRM1, PCBP2, PCGF3, PCM1, PCNA, PCNT, PDCD11, PDZD9, PES1, PEX10, PGK1, PGLS, PHB2, PHYKPL, PKN2, PLA2G7, PLIN4, PLK1, PLK4, PMF1,
PMP22, PMS2, PNN, POLA1, POLD2, POLE2, POLE3, POLR1C, POLR1E, POLR2B, POLR2E, POLR2F, POLR2M, POR, PPA2, PPAN, PPAT, PPIB, PPID, PPIL1, PPP1R14B, PPP1R7, PRC1, PRDX3, PRDX6,
PRIM1, PRIM2, PRKAA1, PRMT1, PRPF19, PRPF3, PRPF31, PRPS1, PSAT1, PSIP1, PSMD1, PSMD4, PSMG2, PSPC1, PTBP1, PTPMT1, PTTG1, PUM3, PUS10, PWP1, PYCR2, PYCR3, RACGAP1, RAD21, RAD50,
RAD51, RAD51AP1, RALGDS, RANGAP1, RARG, RBBP4, RBBP7, RBM10, RBM19, RBM22, RBM26, RBM28, RBMX, RCC1, RCC1L, RCC2, RFC5, RFWD3, RIF1, RNASEH2A, RNF26, RNPS1, RPA1, RPA2, RPE,
RPF2, RPL36, RPL4, RPL6, RPL7L1, RPS5, RRM2, RRP1B, RRP8, RSL1D1, RYK, SAAL1, SAMM50, SCAF11, SDAD1, SDHAF1, SEC23A, SEH1L, SENP3, SEPHS1, SERBP1, SERTAD3, SET, SF3B2, SFPQ,
SGO1, SGO2, SHMT1, SHMT2, SHQ1, SIN3A, SIRT1, SLC19A1, SLC25A5, SLC29A1, SLC4A3, SLC6A15, SLC9A9, SLF1, SMAD3, SMARCAD1, SMARCC1, SMARCE1, SMC1A, SMC2, SMC3, SMC6, SMS, SMYD2, SNRNP40,
SNRNP70, SNRPB, SNRPD3, SNX5, SOD1, SOD2, SPAG5, SPC24, SPC25, SPDL1, SPOUT1, SPTSSA, SQLE, SRFBP1, SRM, SRRM1, SRRM2, SRSF2, SRSF3, SRSF7, SS18, SSRP1, ST8SIA4, STMN1, STRAP,
SUCLG2, SULF2, SVOP, SYNCRIP, SYNJ2, SYS1, SZRD1, TACC3, TBC1D1, TBL1X, TBL3, TCOF1, TERF1, TET1, TFB2M, TFDP1, TFRC, THRAP3, TIMCC, TIMELESS, TIMM44, TINF2, TIPIN, TK1, TKT,
TLE5, TMA16, TMEM109, TMEM147, TMPO, TNFAIP6, TNFRSF11B, TNKS2, TOMM20L, TOMM70, TOP2A, TPM3, TPX2, TRA2B, TRAPPC13, TRIM28, TRIM37, TRMT10C, TRUB1, TSNAX, TTK, TUFM, TXN2, U2AF1, UAP1L1,
UBE2C, UBE2I, UBE2K, UCK2, UHRF1, UMPS, UQCRC2, USP1, USP10, USP16, USP36, UTP4, VPS35L, VRK1, WBP11, WDR1, WDR18, WDR33, WDR43, WDR5, WDR73, WDR74, WDR75, WDR77, WRNIP1,
XPO4, XRCC6, XRN2, YAE1, YBX3, YKT6, YTHDC1, YWHAQ, ZKSCAN8, ZNF207, ZNF326, ZNF706, ZNRD2, ZWILCH

Study: PMID:18535662
Link: http://genesigdb.org/genesigdb/signaturedetail.jsp?signatureId=18535662-TableS2d
